decreased susceptibility to induced aneurysm formation
Mus musculus, Mouse Genome Informatics, Mammalian Phenotype annotations of single-gene genotypes

decreased frequency, rate or severity of aneurysm formation following experimental induction of heart or vessel wall weakening by chemical and/or physical means

Identifier: MP:0031273
Synonyms: increased resistance to induced aneurysm formation; reduced susceptibility to induced aneurysm formation
Parent terms: is a abnormal susceptibility to induced aneurysm formation

Genes whose perturbation gives this phenotype (2):
- Mmp9 (matrix metallopeptidase 9): Mmp9<tm1Tvu>/Mmp9<tm1Tvu> PMID:10841523
- Pias3 (protein inhibitor of activated STAT 3): Pias3<em1Cya>/Pias3<em1Cya> PMID:37008329
